# Aplasia/Hypoplasia involving the metacarpal bones

Organism: Homo sapiens
Source: DisGeNET, all sources
Class: Finding

Score 0.1 to 0.3 (7):
- BMPR1B (bone morphogenetic protein receptor type 1B)
- ROR2 (ROR family WNT receptor 2)
- REV3L (REV3 like, DNA directed polymerase zeta catalytic subunit)
- WNT7A (Wnt family member 7A)
- GDF5 (growth differentiation factor 5)
- TP63 (tumor protein p63)
- PLXND1 (plexin D1)

UMLS: C1836192
